Relations of Homo sapiens ZBTB18 in MSigDB transcription factor motif sets, through Pathway Commons

ZBTB18 controls expression of ABLIM3; ABR; ACKR1; ACVR1; ADAMTS10; ADAMTS2; ADGRB3; AKAP2; AMD1; ANK2; ANKRD12; ANP32A; ARHGAP22; ARL4C; ARX; ASIC1; ASIC2; ATF3; ATOH7; ATOH8; ATP2A2; B3GALT2; B3GNT9; BLMH; BTBD3.
ZBTB18 controls expression of C1QTNF1; C1orf116; CA10; CABP7; CACNA1G; CACNA2D3; CACNB2; CACNG4; CALM1; CASC2; CBFA2T3; CCDC26; CD79B; CDC42EP2; CDH6; CILP; CLEC14A; CMKLR1; CNIH2; CNPY3; CNTN2; COL16A1; COL3A1; COL7A1; COLEC12.
ZBTB18 controls expression of CREB3L2; DAPK1; DHX30; DLG3; DLX5; DMD; DNAJC11; DNAJC5B; DTX2; EGFL6; ENDOU; EPHA7; ERG; ERN1; EYA1; FAM180A; FGF10; FGF20; FGF7; FGF9; FMNL3; FOXN3; FOXP1; FOXP2; GAS7.
ZBTB18 controls expression of GFPT2; GFRA3; GGCX; GIGYF2; GLRA1; GPSM2; GRIN2D; HABP2; HELZ2; HGF; HOXA3; HOXC12; HOXC4; HSPB7; IGF1; INHA; ITGA8; KATNA1; KERA; KIF21A; KLF13; KLF5; KTN1; LBX1; LENG9.
ZBTB18 controls expression of LINC01138; LIX1; LMO3; LRP5; LRRC1; LRRC42; LRRFIP1; LRRTM3; LRTM1; LTBP1; LUC7L3; MAGED1; MBNL2; MKRN4P; MOAP1; MRGPRF; MYL3; NAV1; NEUROG3; NKX2-2; NR3C1; NRGN; NTN1; NTRK2; NUAK1.
ZBTB18 controls expression of NXPH3; NXPH4; OLFML1; OMA1; ONECUT1; ONECUT2; PACRG; PALM2; PARP8; PCDH1; PCOLCE; PDE10A; PDGFB; PHLDB1; PHOX2B; PITX3; PLPP3; PMF1; PNMA1; PODN; POU3F4; POU4F1; PPM1B; PPP1R9B; PPP4R3C.
ZBTB18 controls expression of PPRC1; PRG4; PRICKLE1; PRKACA; PRKN; PROK2; PTCH2; PTK7; RAB6A; RAG2; RARG; RBFOX1; RBMS1; RCOR2; RDH5; RIMS2; RNF216; RUNX1; S100A10; S1PR2; SCGN; SCN2B; SEMA6D; SEPTIN3; SH3GLB2.
ZBTB18 controls expression of SHOX2; SIPA1; SLC26A7; SLC4A1; SND1; SORBS1; SPRED2; SPTB; SRPX2; TAC1; TBPL1; TCF12; TFAP4; TGFB3; TGFBR2; TLL1; TLR7; TMEM59L; TNFAIP8; TNKS1BP1; TNNI2; TNNI3K; TNS1; TP53INP2; TP63.
ZBTB18 controls expression of TRAIP; TRIM37; TSC22D3; TSKU; UBQLNL; UBTF; WNT2; WNT2B; WNT9A; XKRX; ZEB2.
ZBTB18 has its expression controlled by ALX1; ATF1; ATF3; ATP12A; CEBPB; CEBPD; CRX; CUX1; E2F1; ELK1; ETS2; FOXA1; FOXF2; FOXJ1; FOXJ2; FOXL1; FOXN1; FOXO1; FOXO3; FOXO4; FOXQ1; GATA1; GATA4; HAND1; HLF.
ZBTB18 has its expression controlled by HNF1A; HNF4A; HOXA4; HOXA9; IRF1; IRF8; KAT2B; LEF1; LHX3; MAF; MEF2A; MEIS1; MYOD1; MYOG; NHLH1; PAX4; PBX1; PITX2; POU1F1; POU2F1; POU3F1; POU6F1; REPIN1; RUNX1; RUNX2.
ZBTB18 has its expression controlled by SOX5; SREBF1; SRF; SRY; STAT5A; TAL1; TCF3; TCF4; TFAP4; TRAF4; UBP1; VDR; VSX1; ZEB1; ZHX2; ZNF384.